Organism: Homo sapiens
Source: Harmonizome dataset DISEASES Text-mining Gene-Disease Association Evidence Scores
Set type: disease
Association: gene-disease associations from automated text-mining of biomedical literature
Measurement: association by text-mining

Genes (8):
HOXB13, EPHB3, NEFL, JAG1, NF2, NF1, VCAN, MTOR

Set: spinal cord ependymoma
A spinal cord glioma that has_material_basis_in cells linking the spinal cord central canal. (Human Disease Ontology, DOID_5503)
